PRKDC (protein kinase, DNA-activated, catalytic subunit)
Homo sapiens, KEA3, STRING.bind library

Content: physical partners from STRING

Interacting proteins (156):
MSH2, KDM1A, FAU, TTI1, ETF1, ZSWIM7, PHF21A, A1BG-AS1, BECN1, DMAP1, TRIP13, ISG15, NFKB1, ZFAND4, PAXX, SMG9, XPC, MSH6, ATM, DHX9, APTX, HARS1, ITSN1, RRAGD, BARD1,
YWHAB, MRGBP, RCOR1, TAF10, SLF1, YWHAG, RIPK3, CETN2, MLST8, RPL12, YWHAE, XPA, DDB2, PPP2CA, WARS2, OASL, UBL4B, SUPT3H, UPF3A, SIRT6, AK2, SWSAP1, RUVBL2, RAD50, PPP2CB,
RPTOR, ALOX15, TELO2, YWHAQ, PLK1, POLD1, WDR38, WRN, YWHAZ, C1D, UVRAG, GAK, RELA, XRCC5, PPP6C, ERCC1, NFKB2, MEAF6, ULK3, XRCC1, UBBP4, UPF1, SUPT20H, MAPKAP1, HARS2,
POLL, ULK1, ERCC4, PDIK1L, UBC, SETX, LONRF2, PREX1, RPA2, POLM, TP53BP1, UPF2, ILF2, NFKBIE, UBB, EIF2AK4, MLH3, RRAGB, ROCK2, AKT2, RPS27A, PIK3R4, ATP23, CNOT12, LIG4,
UBD, SFN, TAF12, PMS2, RPA1, DOCK4, MSH3, MYC, ZGRF1, RAD1, RICTOR, ERCC8, RIPK4, MTOR, CENPA, ITSN2, APLF, VCP, XRCC4, PNKP, NCBP1, RNASEL, HNRNPA1, FANCM, RRAGC,
H3C1, DCLRE1C, RRAGA, AKT1, TADA3, YWHAH, IL4, UBL4A, TFF1, PIK3C3, EIF2AK1, FLNA, RNF144A, UBA52, DNTT, FASN, MLH1, TP53, PDPK1, STK35, ULK2, IGBP1, NHEJ1, UPF3B, GREB1,
PMS1, ILK, XRCC6, SNAI1, AKT1S1, RAD23B
